# endopeptidase inhibitor activity (GO:0004866)

Organism: Caenorhabditis elegans
Source: WormEnrichr library GO Molecular Function 2018
Set type: genes annotated to a Gene Ontology molecular function

Genes (13):
timp-1, srp-6, mlt-11, cri-2, srp-7, mec-1, srp-1, R12A1.3, ubc-17, srp-2, srp-3, F22E12.1, srp-8
